GO0034384 high density lipoprotein particle clearance
Rattus norvegicus, miEAA, miRWalk GO mature

microRNAs (3):
- rno-miR-125a-3p
- rno-miR-125a-5p
- rno-miR-455-5p
